Set: Delayed Embryo Turning MP:0004188
Species: Mus musculus
Database: Enrichr library MGI Mammalian Phenotype Level 4 2024
Set type: genes associated with a phenotype
Resource: http://www.informatics.jax.org/

Genes (21):
- Arnt (aryl hydrocarbon receptor nuclear translocator)
- Bmp8b (bone morphogenetic protein 8b)
- Chd7 (chromodomain helicase DNA binding protein 7)
- Ift122 (intraflagellar transport 122)
- Ift38 (intraflagellar transport 38)
- Ift57 (intraflagellar transport 57)
- Ilk (integrin linked kinase)
- Lmo2 (LIM domain only 2)
- Mbd4 (methyl-CpG binding domain protein 4)
- Mesp1 (mesoderm posterior 1)
- Mpi (mannose phosphate isomerase)
- Numb (NUMB endocytic adaptor protein)
- Pgp (phosphoglycolate phosphatase)
- Rapgef2 (Rap guanine nucleotide exchange factor (GEF) 2)
- Rev3l (REV3 like, DNA directed polymerase zeta catalytic subunit)
- Scrib (scribbled planar cell polarity)
- Smg1 (SMG1 nonsense mediated mRNA decay associated PI3K related kinase)
- Tcof1 (treacle ribosome biogenesis factor 1)
- Tmem70 (transmembrane protein 70)
- Wasl (WASP like actin nucleation promoting factor)
- Wdr35 (WD repeat domain 35)
